Organism: Homo sapiens
Source: Rat Genome Database disease ontology annotations
Evidence codes: IAGP association of genotype and phenotype

Genes annotated directly (1):
- ALPL (alkaline phosphatase, biomineralization associated): IAGP from ClinVar PMID:15135428

Disease: Hallux Rigidus
A condition caused by degenerative arthritis (see OSTEOARTHRITIS) of the METATARSOPHALANGEAL JOINT of the great toe and characterized by pain and limited dorsiflexion, but relatively unrestricted plantar flexion.
Identifier: DOID:9000929
Parent terms: is a arthropathy; is a Foot Deformities, Acquired
